Pathway: Roxithromycin Action Pathway
Species: Homo sapiens
Database: SMPDB, Enrichment Map gene sets
Identifier: SMP0000251

Genes (1):
rplS
